Gene set: Lung V2 (HLCA)-ann Finest level-SMG Serous (Bronchial)
Species: Homo sapiens
Database: Enrichr library Azimuth 2023
Set type: marker genes of a cell type
Resource: https://azimuth.hubmapconsortium.org/

Genes (9):
LPO, RP11-1143G9.4, PIGR, NDRG2, DMBT1, FAM3D, C6orf58, PRB3, ZG16B
